# Sod2

Organism: Mus musculus
Source: miEAA, miRTarBase mature

microRNAs (10):
- mmu-miR-759
- mmu-miR-3089-5p
- mmu-miR-713
- mmu-miR-21a-5p
- mmu-miR-668-3p
- mmu-miR-495-3p
- mmu-miR-3082-5p
- mmu-miR-3065-5p
- mmu-miR-1192
- mmu-miR-1195
